Phenotype: decreased size of the heart
Species: Xenopus tropicalis
Database: Xenbase phenotype annotations
Description: An abnormal reduction in the size of the heart.
Identifier: XPO:0103343
Synonyms: abnormally small heart

Genes whose perturbation gives this phenotype (1):
- ctnnd1 (catenin delta 1): CRISPR PMID:32196547
